# PMC11216188-peerj-12-17616-s013.pdf-201-ZNF25_ZNF25

Organism: Homo sapiens
Source: Harmonizome dataset Rummagene Transcription Factor Associations 2026
Set type: transcription factor
Association: gene-transcription factor associations from automated text-mining of biomedical literature
Measurement: association by text-mining

Genes (31):
AGAP4 AGAP9 ALOX5 ANXA8 ANXA8L1 BMS1 CXCL12 DEPP1 ERCC6 HNRNPF MAPK8 NCOA4 PARG PTPN20 RASSF4 RET SYT15 TIMM23 TIMM23B VSTM4 WASHC2C ZFAND4 ZNF22 ZNF239 ZNF32
ZNF33A ZNF33B ZNF37A ZNF485 ZNF487 ZNF488

Study: PMC11216188
